Organism: Saccharomyces cerevisiae S288C
Source: Gene Ontology annotations
Aspect: biological process
Evidence codes: IBA biological aspect of ancestor; IDA direct assay; IEA electronic annotation

Genes annotated directly (2):
- MRS3 (Fe(2+) transporter): involved in, IDA PMID:12902335; IBA; IEA
- MRS4 (Fe(2+) transporter): involved in, IDA PMID:12902335; IBA; IEA

GO term: iron import into the mitochondrion
The process in which iron is transported from the cytosol into the mitochondrial matrix.
Identifier: GO:0048250
Synonyms: mitochondrial iron cation transmembrane transport; mitochondrial iron transport
Parent terms: is a iron ion transmembrane transport
